Set: MRPL41
Species: Homo sapiens
Database: Enrichr library huMAP
Set type: proteins that physically interact with the named protein or belong to its complex
Resource: http://proteincomplexes.org/

Genes (35):
MRPL55, MTERF3, MRPL51, MRPL43, MRPL38, MRPL13, MRPL12, MRPL11, MRPL3, TRUB2, MRPL9, MRPL47, MRPL22, MRPL2, MRPL17, MRPL4, MRPL10, MRPL50, MRPL20, MRPL14, MRPL57, MRPL34, MRPL35, RCC1L, MRPS18A,
MRPL21, MRPL30, MRPL27, MRPL58, MRPL32, MRPL24, MRPL48, MRPL28, MRPL54, MRPL19
